# 46,XY sex reversal 1

Organism: Homo sapiens
Source: Alliance of Genome Resources disease annotations
Evidence codes: IAGP association of genotype and phenotype

A 46 XY sex reversal characterized by an XY karyotype, phenotypically female genitalia and failure to develop secondary sexual characteristics at puberty including menstruation that has material basis in hemizygous mutation in SRY on chromosome Yp11.2.

Associated genes (1):
- SRY (sex determining region Y): implicated, IAGP

Identifier: DOID:0111778
Synonyms: 46,XY gonadal dysgenesis, complete, SRY-related; 46,XY sex reversal, SRY-related; Gonadal Dysgenesis, Xy Female Type; SRXY1
Parent terms: is a Y-linked monogenic disease; is a 46,XY complete gonadal dysgenesis; is a Ovotesticular Disorders of Sex Development
